Organism: Escherichia coli K-12
Source: Gene Ontology annotations
Aspect: cellular component
Evidence codes: IDA direct assay

Genes annotated directly (3):
- ompA: part of, IDA PMID:25267629
- rcsF (sensor lipoprotein RcsF): part of, IDA PMID:25267629
- lamB: part of, IDA PMID:7824948

GO term: outer membrane protein complex
Any protein complex that is part of the bacterial outer membrane. An example In E.coli, is RcsF associated with any one of several outer membrane beta-barrel proteins (OMPs), such as OmpA, OmpF, or OmpcC.
Identifier: GO:0106234
Parent terms: is a membrane protein complex
